Organism: Rattus norvegicus
Source: Gene Ontology annotations
Aspect: molecular function
Evidence codes: IEA electronic annotation; ISS sequence or structural similarity

Genes annotated directly (4):
- Tpi1l2 (triosephosphate isomerase 1 like 2): enables, IEA
- Tpi1 (triosephosphate isomerase 1): enables, IEA; ISS
- Tpi1l1 (triosephosphate isomerase 1 like 1): enables, IEA
- LOC246267 (resection-induced TPI (rs11)): enables, IEA

GO term: methylglyoxal synthase activity
Catalysis of the reaction: glycerone phosphate = methylglyoxal + phosphate.
Identifier: GO:0008929
Parent terms: is a carbon-oxygen lyase activity, acting on phosphates
